MP:0010103 small thoracic cage
Mus musculus, Enrichr library MGI Mammalian Phenotype 2017

Set type: genes associated with a phenotype

Genes (19):
- Ccp110 (centriolar coiled coil protein 110)
- Chst11 (carbohydrate sulfotransferase 11)
- Chuk (conserved helix-loop-helix ubiquitous kinase)
- Col2a1 (collagen, type II, alpha 1)
- Evc (EvC ciliary complex subunit 1)
- Fgfr3 (fibroblast growth factor receptor 3)
- Fgfrl1 (fibroblast growth factor receptor-like 1)
- Flnb (filamin, beta)
- Glg1 (golgi apparatus protein 1)
- Med31 (mediator complex subunit 31)
- Nabp2 (nucleic acid binding protein 2)
- Nog (noggin)
- Npr3 (natriuretic peptide receptor 3)
- Safb (scaffold attachment factor B)
- Smarcad1 (SNF2 related chromatin remodeling ATPase with DExD box 1)
- Sox9 (SRY (sex determining region Y)-box 9)
- Trip11 (thyroid hormone receptor interactor 11)
- Trps1 (transcriptional repressor GATA binding 1)
- Xylt1 (xylosyltransferase 1)
